Organism: Homo sapiens
Source: miEAA, miRTarBase mature

microRNAs (28):
- hsa-miR-124-3p
- hsa-miR-375-3p
- hsa-miR-6516-5p
- hsa-miR-548x-5p
- hsa-miR-4712-3p
- hsa-miR-455-3p
- hsa-miR-524-5p
- hsa-miR-520d-5p
- hsa-miR-3202
- hsa-miR-548as-3p
- hsa-miR-548p
- hsa-miR-5004-5p
- hsa-miR-4533
- hsa-miR-1252-3p
- hsa-miR-548g-5p
- hsa-miR-8485
- hsa-miR-551b-5p
- hsa-miR-548f-5p
- hsa-miR-1-3p
- hsa-miR-605-3p
- hsa-miR-548aj-5p
- hsa-miR-9-5p
- hsa-miR-3120-3p
- hsa-miR-26b-5p
- hsa-miR-545-3p
- hsa-miR-5582-5p
- hsa-miR-935
- hsa-miR-6079

microRNA set: COL12A1
